T cell, Adrenal gland
Homo sapiens, CellMarker 2.0

Cell Ontology: CL:0000084
Papers: Single-nuclei transcriptomes from human adrenal gland reveal distinct cellular identities of low and high-risk neuroblastoma tumors. Nature communications 2021 (PMID 34493726)
Tissue: Adrenal gland
Condition: normal

Marker genes (5):
- CD3E (CD3 epsilon subunit of T-cell receptor complex): experiment (PMID 34493726)
- TRBC1 (T cell receptor beta constant 1): experiment (PMID 34493726)
- TRAC (T cell receptor alpha constant): experiment (PMID 34493726)
- TRBC2 (T cell receptor beta constant 2): experiment (PMID 34493726)
- HCST (hematopoietic cell signal transducer): experiment (PMID 34493726)
